# PMC6308911-mmc1.xlsx-ChEA IR IGH NGH-Unnamed 29 INSR

Organism: Homo sapiens
Source: Enrichr library Rummagene kinases
Set type: gene sets mined from supplementary tables of open-access papers
Resource: https://rummagene.com/

Genes (56):
- ACVR2A (activin A receptor type 2A)
- ADAM33 (ADAM metallopeptidase domain 33)
- AKAP9 (A-kinase anchoring protein 9)
- ANK3 (ankyrin 3)
- B4GALT6 (beta-1,4-galactosyltransferase 6)
- BCL2L1 (BCL2 like 1)
- CD151 (CD151 molecule (Raph blood group))
- CD302 (CD302 molecule)
- COL7A1 (collagen type VII alpha 1 chain)
- CRISPLD2 (cysteine rich secretory protein LCCL domain containing 2)
- CRYAB (crystallin alpha B)
- CYP7B1 (cytochrome P450 family 7 subfamily B member 1)
- DAB1 (DAB adaptor protein 1)
- DNASE1L1 (deoxyribonuclease 1 like 1)
- DUSP1 (dual specificity phosphatase 1)
- ELMO1 (engulfment and cell motility 1)
- EZR (ezrin)
- F3 (coagulation factor III, tissue factor)
- FAM111A (FAM111 trypsin like peptidase A)
- FRAS1 (Fraser extracellular matrix complex subunit 1)
- GADD45A (growth arrest and DNA damage inducible alpha)
- GPRC5C (G protein-coupled receptor class C group 5 member C)
- HOPX (HOP homeobox)
- IGF1 (insulin like growth factor 1)
- IGSF10 (immunoglobulin superfamily member 10)
- IL6 (interleukin 6)
- ITGA3 (integrin subunit alpha 3)
- KAZALD1 (Kazal type serine peptidase inhibitor domain 1)
- KCNAB1 (potassium voltage-gated channel subfamily A regulatory beta subunit 1)
- KIT (KIT proto-oncogene, receptor tyrosine kinase)
- LARP6 (La ribonucleoprotein 6, translational regulator)
- LEP (leptin)
- LRFN4 (leucine rich repeat and fibronectin type III domain containing 4)
- MAF (MAF bZIP transcription factor)
- MET (MET proto-oncogene, receptor tyrosine kinase)
- MTUS1 (microtubule associated scaffold protein 1)
- OSTN (osteocrin)
- PDE3A (phosphodiesterase 3A)
- PFKL (phosphofructokinase, liver type)
- PI15 (peptidase inhibitor 15)
- PLXDC2 (plexin domain containing 2)
- RAMP1 (receptor activity modifying protein 1)
- RBMS3 (RNA binding motif single stranded interacting protein 3)
- SDK1 (sidekick cell adhesion molecule 1)
- SEMA3D (semaphorin 3D)
- SFRP2 (secreted frizzled related protein 2)
- SLCO4C1 (solute carrier organic anion transporter family member 4C1)
- SMPDL3A (sphingomyelin phosphodiesterase acid like 3A)
- SNRPE (small nuclear ribonucleoprotein polypeptide E)
- SPATA13 (spermatogenesis associated 13)
- SPOCD1 (SPOC domain containing 1)
- TCF4 (transcription factor 4)
- TERF1 (telomeric repeat binding factor 1)
- TGFBR1 (transforming growth factor beta receptor 1)
- TLR3 (toll like receptor 3)
- TMEM119 (transmembrane protein 119)

Study: PMC6308911
